Pathway: NGF-stimulated transcription
Species: Rattus norvegicus
Database: Reactome, Enrichment Map gene sets
Identifier: 10187029
Note: members projected from human orthologs

Genes (5):
Chd4, Egr2, Nab2, Sgk1, Srf
